TG(20:1(11Z)/22:4(7Z,10Z,13Z,16Z)/24:1(15Z))
Homo sapiens, Harmonizome dataset HMDB Metabolites of Enzymes

Link: http://www.hmdb.ca/metabolites/HMDB50702
Set type: metabolite
Association: protein-metabolite associations by manual literature curation
Measurement: association by literature curation

Genes (34):
APOA1, APOA4, APOA5, APOB, APOC3, APOE, CD36, CEL, CES1, CETP, CPT1A, CPT1B, CPT2, DGAT1, DGAT2, LIPA, LIPC, LIPE, LIPF, LIPG, LPL, MGLL, MOGAT1, MOGAT2, MOGAT3,
MTTP, P4HB, PLB1, PNLIP, PNLIPRP1, PNLIPRP2, PNPLA3, PNPLA4, SLC27A1
